# negative regulation of cellular macromolecule biosynthetic process (GO:2000113)

Organism: Caenorhabditis elegans
Source: WormEnrichr library Coexpression Predicted GO Biological Process 2018
Set type: genes predicted for the term from their co-expression with genes already linked to it

Genes (38):
lag-1, jmjd-2, ergo-1, mig-14, mcd-1, hsr-9, pbrm-1, pig-1, sup-17, asd-1, mrg-1, hda-1, tba-1, meg-2, ani-1, zen-4, cdl-1, mes-4, icp-1, hcp-6, cdc-25.2, swsn-2.2, cyk-4, ulp-2, pcn-1,
dsh-2, tam-1, efl-1, mes-1, mbk-2, mcm-7, plk-1, npp-8, alg-2, ced-9, sur-2, tlk-1, lin-54
